Organism: Rattus norvegicus
Source: Gene Ontology annotations
Aspect: biological process
Evidence codes: ISO sequence orthology

Genes annotated directly (2):
- Prcp (prolylcarboxypeptidase): acts upstream of or within, ISO
- F12 (coagulation factor XII): involved in, ISO

Further genes annotated to more specific terms (2):
- Hpse (heparanase)
- Kng2 (kininogen 2)

GO term: plasma kallikrein-kinin cascade
A series of reactions that takes place outside the cell occurring in response to tissue damage and initiated within blood plasma by the action of activated Factor XII (Hageman Factor) on prekallikrein to convert it to plasma kallikrein, and the subsequent reaction of plasma kallikrein with high molecular weight kininogen. The ultimate product of the plasma kallikrein-kinin cascade is bradykinin, an agent known to induce smooth muscle contraction, vasoconstriction, and increased vascular permeability.
Identifier: GO:0002353
Parent terms: is a kinin cascade
Child terms with annotated genes: Factor XII activation (3)
